Organism: Homo sapiens
Source: Harmonizome dataset GO Molecular Function Annotations
Set type: molecular function
Association: gene-molecular function associations from curated gene annotations
Measurement: association by literature curation

Genes (42):
AARS1, AARS2, AIMP1, CARS1, CARS2, DALRD3, DARS1, DARS2, EARS2, EPRS1, FARS2, FARSA, FARSB, FDXACB1, GARS1, HARS1, HARS2, IARS1, IARS2, KARS1, LARS1, LARS2, LRRC47, MARS1, MARS2,
NARS1, NARS2, PARS2, QARS, RARS1, RARS2, SARS1, SARS2, TARS1, TARS2, TARS3, VARS1, VARS2, WARS1, WARS2, YARS1, YARS2

Set: ligase activity, forming carbon-oxygen bonds
Catalysis of the joining of two molecules via a carbon-oxygen bond, with the concomitant hydrolysis of the diphosphate bond in ATP or a similar triphosphate. (Gene Ontology, GO_0016875)
Link: http://amigo.geneontology.org/amigo/term/GO:0016875
